Organism: Homo sapiens
Source: GTRD 20.06 (part 2 of 2)
Method: at least one ChIP-seq meta-cluster of the factor in the promoter, -1000 to +100 bp from the transcription start site

Bound genes, continued:
VPS13B, ARHGDIA, MIR762HG, ITSN2, TXNRD1, CHUK, SNHG17, VWA7, ESS2, HOOK1, ENSG00000280152, DDX27, SLIRP-OT1, KLHL28, ENSG00000230866, ASS1, ALKBH4, EDRF1-DT, TYW5, SGO1, LINC-PINT, CNOT9, CCDC87, ENSG00000249572, AC016738.1,
ENSG00000196826, VARS2, STIM1, PRLR, ARCN1, SLC26A2, SYNRG, DAG1, GRK2, ZNF781, SLC6A12, POLR3B, JRK, CCDC106, HDHD3, LSM14B, ELOVL6, TBC1D23, OTUD3, AC242426.3, GAS5, TOX3, PPP1R10, LINC01399, TLE3,
EIF2B3, FNTA, SH2D4A, LRRC41, PNPLA7, HINT2, LYZ, RNF157-AS1, HTD2, CWF19L2, ENSG00000260729, USP27X-DT, SNORD101, CEP85, MYC, EFCAB13, ETV5, AC009133.4, MYG1, FRY, LINC03009, ENSG00000264630, FOSL2, ZSCAN5A, STMN3,
NR3C2, BBOX1, RPL13, GRHL1, ENSG00000235021, DTD2, ARL6IP6, HNRNPA0, ENSG00000258568, TAF1A-AS1, CPEB4, IFT56, HSPH1, SLC17A1, DOP1B, H3C4, UBA6-DT, DCK, ACKR2, H2AC7, FBXO6, EFCAB7, ISY1-RAB43, LINC02538, SEPTIN9,
EPHX1, JUNB, GOLM2, CCDC88A, NAGLU, AC005342.1, SAYSD1, CCNC, INO80C, ZNF436-AS1, ENSG00000281010, KCTD5, TM2D2, TBC1D8, ST3GAL4, VIRMA-DT, COPS7B, SLC25A13, COX16, FGA, AP3S2, SLC5A9, ENSG00000230438, COPZ1, APOL1,
NAA80, EXT1, ENSG00000276470, SCRN1, CKS2, ORMDL3, HSPA8, LASP1, DYNC2I1, RPS3, HP, ZFAS1, ZER1, CKAP5, ENSG00000269968, NXF1, ENSG00000200084, ADH4, RNU5E-4P, AOC4P, VTRNA1-2, ZNF207, STIM2, ZNF512, BMI1,
DCTPP1, TPRKB, GNPTG, SNORA26, ELP2, SUPT5H, MCRIP2, AC005332.4, C8B, RPL10A, ZNF587B, QSOX1, ENSG00000213946, DUSP6, SP3, C1D, GGNBP2, SUDS3, HMGCL, DPCD, SPNS1, FA2H, CTSV, ENSG00000250770, NUP88,
PRTG, STPG1, RNF115, ARL2, HILPDA-AS1, SLC25A12, H2AC21, ATAD2, LIN37, MRPS14, WFDC3, CTSA, CRIPTO, NPM1, LOC124904072, IGLV1-44, RPL34, CCDC59, ABCA11P, KIF21A, DFFA, XBP1, HEMK2, MEMO1, CDHR5,
ENSG00000243024, SHARPIN, ENSG00000259409, UGDH, LIFR-AS1, IFTAP, AC005786.2, ENSG00000257512, ENSG00000215878, MRPL4, ENSG00000261067, AUNIP, NUDT7, PTP4A2, MRTFA, RNA5SP146, DEAF1, FBXO21, JAG1, MTERF4, SPRY1, MIR3190, RNPS1, BBS1, IMPDH2,
HNRNPDL, NET1, SNORD25, HIF1AN, ASPSCR1, WDPCP, IFT140, SETD5, FAAP20, ITGAV, ZNF845, ABLIM1, RSBN1, NFIX, CCNI, MED24, MRPL1, RNF216P1, CSNK2B, YWHAZ, LOC100507250, FKTN-AS1, GLUD1P3, IGDCC3, RPL35A,
SLC24A1, PIGW, PRORP, AGK-DT, DISC1, CD68, GIHCG, ENSG00000230310, FKBP3, RPRD1A, TTC6, ENSG00000270876, MRPS6, ENSG00000245322, A2M-AS1, NEDD4L, FIRRM, TSN, AC131235.3, ENSG00000259826, KLHL27, Z93930.2, AP1AR, AC012485.1, HSPA6,
MAP4K5, TSPAN4, ID1, STRN4, ENSG00000259215, MTFP1, DOT1L, GLUD1P2, APOA5, B9D1, ADNP, CREB3L3, LOC105372705, SDC1, CANX, AFG2A, USP46, FKBP7, ZFYVE9, PCK1, PNRC1-DT, THBS1, SNORD13, POLR3E, H2BC21,
SNORD50B, YPEL3, PANK1, RRM1, SPECC1L, SETD9, MTERF2, MAN1A1, PTS, LRRC8C, REXO1, PRPF6, PIPOX, PUS3, FBXO15, AL050320.1, SCAND3-AS1, USPL1, CCS, AC015917.2, PHAF1, RTEL1, ABHD14B, ZMYND8, SLC45A4,
ENSG00000259132, EXD3, ZNF581, AC010761.2, MCOLN1, GIN1, ENSG00000262099, PPM1L, GNPDA1, EPCIP-AS1, HIPK3, HBS1L, FRA10AC1, CWC27, ZNF408, UBP1, TDRD3, PRODH2, MRPS18A, ATF4, USP21, NOP10, SLC4A1AP, MRGBP, YTHDC2,
CLK1, RDH14, MIR5188, STAG1, TTLL4, PRRG2, SLC7A11, ASNS, MFSD11, C17orf58, MED4, LINC01970, FMC1, NKAPP1, DPY19L4, LAMA5, SULT1A2, PFDN5, UQCR10, NDUFA13, AGO2, AC025766.1, EXOSC8, ENSG00000272888, ACAA1,
ANKS4B, HNRNPH1, FLCN, IDH1, SDHAP3, TRAF4, ETFB, CASC3, MON1A, CDKN2C, HNRNPLL, AL138885.2, JUND, EXOC5, LIMCH1, ENSG00000283352, ANGPTL8, POLR3F, AKIRIN1, RBBP5, CNPPD1, MTMR14, NINL, OAZ1, YARS1,
LOC124904890, RPL31, FKBP10, CSKMT, RNVU1-27, BAIAP2, DRG2, DGAT1, HDAC8, ENSG00000254762, ERN1, EHHADH, GSPT1, PCGF5, AGK, DNPEP, SOCS7, MTLN, ZNF3, CFDP1, ZNF790, MAP1LC3B, ZSCAN21, IQGAP2, NR1H2,
TPGS2, PDE6D, KRABD2, ENSG00000255432, ACSL5, NDUFS3, PPP4R3B-DT, MRPS2, TBC1D13, SQSTM1, MRPL51, RPL28, SLC12A2, ZMAT5, TRIM41, PAFAH2, ALKBH8, U2AF2, MSH5-SAPCD1, ATXN2L, STAT2, MAP3K11, NSRP1, USP3, C2orf92,
BMP2K-DT, LCMT2, RABEPK, RHBDF2, SUPV3L1, APTX, ENSG00000255236, ASGR2, ZNF143, DDX11, PYROXD2, UGGT2, HCG25, BMPR2, GTF2H3, PLA2G12A, GPALPP1, QKI, TBCCD1, RAB17-DT, NDUFB10, LSM8, STK11, ZBED11, ENSG00000260475,
PLG, SNX17, GATC, SAT2, ENSG00000212978, AL390294.1, ZNHIT2, LRWD1, SLC7A6, APEX1, TGIF2, CARS1, NLGN2, LOC105370103, AL158835.2, ENSG00000168852, GPR162, MIR3189, ITCH, AGBL2, P3H1, CLDN7, HEATR5A, PPP2R3C, AC137590.2,
CCND3, ACIN1, LYPLA2, FCF1, FNDC3B, MIA2, MKRN2, AL353747.2, TLCD1, SUV39H2, KCTD9, RIC8A, SLC34A3, MVB12A, TAS1R1, ENSG00000253257, TUBGCP4, RBM39, MITD1, DPM1, ZBTB38, ZNF433, ENSG00000260526, UBA2, CWF19L1,
BRF2, ENSG00000228816, RINT1, ADH5, IRAK4, LOC105371789, CROCCP3, ARF5, FANCA, FBXL12, MPLKIP, TRAPPC6A, ENSG00000218617, TMEM230, SERHL2, FASN, H2BC17, CDK12, SLC39A9, EME2, LIMS1, NEXN, EPB41L2, RPS12, TIMM23B,
IGDCC4, SMG1P3, USP4, CHCHD1, SEC22B, ST6GALNAC2, DPP9, CDK11A, AURKAIP1, TRAPPC5, ENSG00000270419, RORA-AS1, ADAT1, TRUB1, NCKIPSD, SPAST, H2AZ2, AC012615.4, AJUBA, R3HDM4, CPB2-AS1, FTCD, HES6, AOPEP, MRPL24,
NIBAN2, POFUT1, FNDC3A, ENSG00000267278, ESF1, ENSG00000259060, AC006483.2, USP46-DT, SAP30L, IL34, ENPP1, RBM33-DT, TTC3, RNVU1-2, EIF2B5, ENSG00000279901, SASH1, KCNJ11, GALNS, FAAP100, ENSG00000230695, PARS2, PTGR1, ENSG00000267140, RHOB,
ACADSB, BCAT2, EEF1AKMT1, RNU2-2, TSTD2, MIXL1, SHMT1, FKBP2, HGFAC, SHISA5, PCBP1, SPPL2A, PNKD, ADCY9, F10, TXN2, SNRPE, BOLA1, NPSR1-AS1, DIXDC1, RPL21, PDCD6, ATP13A4, MUS81, CDR2,
EIF2AK4, TAF11, FIGN, ENSG00000267191, HMGN2, A2M, PTMS, NLRP1, FAM133B, FABP1, NFE2L2, HDAC4, PANK2, EIF2B1, ENSG00000227671, ENSG00000246250, SLC61A1, LINC03064, MAP2K1, CLDN14, H2BC5, RHOT2, SLC1A5, RBM23, RNU6-8,
RPL34-DT, SAFB, IFRD2, ENSG00000229388, PSME1, BACC1, POM121C, NDUFAF3, FPGS, HIRA, RAB13, SYMPK, PNN, MTCO3P47, EZR, INTS6-AS1, ENSG00000224916, HAUS2, RECQL5, FOXA1, AQR, MPHOSPH10, MICU2, ADD3, ESYT3,
PICART1, TNPO1, AC008592.2, ANKRD39, ABCF2, RNF20, FXN, MIR300, HNF1A, BECN1, TRIM15, LINC00216, ENSG00000263809, FNIP1, ACOT7, ENSG00000225506, RAB28, AC073896.4, PPP6R3, LTO1, RPL6, SLC25A6, ERVK3-1, TUBGCP3, BCL2L11,
ZNF12, ZNF589, RPS10-NUDT3, SLCO4C1, LSG1, TMEM129, P4HB, GFER, ATP5MF, MTRF1, USP36, SLC25A29, ASCC1, ZSCAN20, HMMR, ENSG00000267280, BBC3, ENSG00000182912, AKAP13, ENSG00000249240, TEX10, APOA1, CMTM3, ENSG00000248275, SALL1,
SPCS1, CHIC2, TLCD4, NOXA1, ARPC3, CIMAP1B, GNG5, RNF43, MORF4L1, STXBP3, DNTTIP2, RPL37A, ZNF286A, WAS, CYP27A1, PKLR, DNAJC2, SKA3, AC008443.4, TSLIG3B, LINC01089, PPP6R1, NHERF2, ROPN1L, SEPTIN2,
ENSG00000280607, KPNA3, TRIM69, ENSG00000279744, DNAJB4, IKZF5, RNU6-502P, PTCH1, GAD1, ATF2, POC5, H3C9P, STAG3L3, SEC61A1, ZFAND5, C17orf75, MTFMT, TIMM17B, GPRC5C, CCDC61, FOXA2, H2AZ2-DT, GGA2, NFKBIL1, VPS37A,
IZUMO4, ESYT1, SCAMP1-AS1, DOHH, ENSG00000227036, ENSG00000264187, NME1, SCARB1, CPE, UGDH-AS1, CHCHD2, KLHL21, IDUA, DDX11-AS1, NUP210, AC008897.2, PELI1, EZH2, SLC25A5, DPH5-DT, SSNA1, FANCM, POR, KNTC1, PDK4,
ZSCAN31, OAZ3, BAZ2A, PPP1R3D, ID2, PIP4K2C, AFF1, ENSG00000203321, ENSG00000277108, PGS1, POLR3C, LINC01273, AL645608.1, LBX2, SMDT1, PAIP1, ENSG00000244255, SERPINA5, ABCC3, AC099524.1, SERPINE1, GABPB1, ZNF436, DRC9, ZCWPW1,
PSME3, ATP6V1G2-DDX39B, ING1, MORF4L2, ADAP2, GIT2, TNS3, ITIH2, EIF3E, HYAL1, TRIP11, MBNL1, TMEM72, PBX3, ENSG00000255513, BCAR3, TNFRSF14, ZNF761, PSMG4, LNCATV, RARS1, ZNF527, PMPCB, PCBP2, MIF4GD,
SNAPC3, MCAT, CLDN12, SMLR1, LINC01270, SLC33A1, MATN3, EIF4A2, ZNF253, NUP107, P4HA1, PKM, DNAJC19, AC009403.2, B3GALT9, CACTIN, SLC30A9, DLC1, ADAM9, HSPD1, ZBTB35, UBE3D, CCNL1, ADRM1, IRF9,
RNU5A-8P, IRF2BP1, LIN7C, AKAP10, JSRP1, COL1A1, CAMKMT, LOC105371240, ENSG00000267022, SEL1L, LYRM1, PIGC, ARF4, ENSG00000256448, CNTNAP2, TMEM234, EIF4G3, ZC3H4, LOC124900339, C15orf40, L3MBTL2, AL139130.1, TRIM47, OSBPL6, PRR5-ARHGAP8,
PNRC1, NORAD, CCAR2, NOL4L, ENSG00000255121, AL160291.1, NUP37, ENSG00000272524, C1QBP, FOXP4-AS1, SUCLA2-AS1, ARL6IP1, MLH3, LOC124901405, ZNF775, RNF8, C18orf32, SPINT2, MAGEF1, UBE4A, MRPL48, ENSG00000260778, MFN2, DTWD1, TNRC6C,
MANF, SAP30L-AS1, NAP1L1, ENSG00000186448, WDR54, ENSG00000255104, VTRNA1-1, SCAMP1, ALDOA, DNER, MIR5707, KLHL32, KMT2D, SLF1, SMIM20, PEX3, ZNF235, FOXJ1, TM4SF1, CSRP1-AS1, CP, RNF26, COMMD1, ENSG00000279584, Y_RNA,
AC022509.4, BCLAF1, SLC39A11, RNASE11, HIVEP2, RNA5SP21, CYBA, PPIB, NDUFAF4, SNORA78, C14orf93, NAE1, BMS1, ENSG00000251675, HSP90AB1, KIAA1586, FAM43A, CCT4, FBXO30, DDX55, RITA1, KATNB1, NCAPD3, NAIF1, CBY1,
GTF3C5, TMEM161B-DT, STAT5B, SLC9B2, NDUFC2, NRL, MCM5, CAPZA2, MRPS33, GLRX2, LGR4, SMIM14-DT, HMGB3P22, RBBP9, PRKAB2, INKA2, TBC1D12, RPS29, SENP6, NUP98, TGFBR3, ABCC10, ZC3H10, FAM222B, ZNF808,
ENSG00000238287, AL109811.4, LRP4-AS1, AC118553.1, DHX15, METTL9, TEF, MIR1250, PUS10, KHK, MGME1, ACSF2, ENSG00000237494, KIAA0825, MUL1, MAP3K6, WDR33, GTF2B, OST4, ENSG00000247317, RSL1D1, LETM1, DHX33, MTERF3, MPHOSPH6,
ARHGEF1, AL133551.1, ZNF384, SNORA57, AL359182.1, BAZ1A-AS1, AC084082.1, CPSF6, TP53BP2, IFITM3, AC114956.1, AC083880.1, PTAR1, STK35, ZNF333, AL360012.1, RPLP1, DPY30, ADHFE1, C1orf159, CTSB, CASTOR3P, Z93930.3, PLEKHA8P1, ZNF282,
CETN3-AS1, ACHE, TMEM169, ZNF169, TBCB, ZNF878, UNC13D, HSP90B1, RRP15, IDH3B, RTRAF, RMP24, ZNF771, CEACAM16-AS1, ATP5MC2, PMS2P3, MIGA1, FDX2, MBD6, ARHGEF12, AKAP3, AL136301.1, TWF1, NDUFA9, LINC03011,
MIR4519, AAGAB, PDZD7, NEU4, MARCHF9, PPP2R5D, LRP6, ENSG00000269749, LOC124903629, ZNF414, SLC23A2, RLF, CTNNB1, KTI12, SNORD3J, PYURF, TLNRD1, NHERF1, HSP90AA1, YJU2B, BABAM1, LINS1, PDSS2, MRPS17, ENSG00000198948,
POLR3D, FER, BMP2K, MAD2L1BP, ACSL6, BRD2, ELMOD3, CLU, MAZ, GSTA4, LIME1, LATS2, CCL20, SMIM26, UFC1, ZNF227, ENSG00000232202, UBC, C16orf46, ZC3H13, SPON2, AC015849.2, SOX6, TTLL12, FRG1CP,
RBM26, IREB2, HNMT, TTC32, CYB5R5, TEFM, ZNF721, ACTR5, ACP2, TAFA2, DOCK6, OAZ2, SH3BP1, DNAAF11, ENSG00000260498, PLSCR3, PCBP4, HSPE1-MOB4, EIF3J, DYNLRB1, DONSON, ZBTB14, ZNF461, AC083900.1, ENSG00000279886,
ARLN, URGCP, POGLUT1, TOGARAM1, ENSG00000258957, TUFM, MRO, SLC38A2, IFT46, LOC124903031, XTBD1, ZNF875, NDUFA12, ARID4B, PSPC1, MXI1, THAP4, MCRIP1, HADHB, LINC01275, TSSK6, SRSF7, PER2, GRPEL1, FAM219B,
TSPAN10, MIR3153, RNF7, DDIT4, AL109933.1, ENSG00000263293, ACAD10, AC108134.2, ENSG00000238164, LOC730668, MTIF3, XPC, PCLAF, HMGXB3, MRPL40, TXN, ENSG00000269307, SNX10, ENSG00000271855, DAAM1, UBA7, PTPN2, HSPA2, SLC25A40, FIG4,
RRAGA, FBXL20, RARA, AC026458.2, COPS3, IGFL4, TMPRSS3, JADE1, CFLAR, EHD1, EVPL, MIA2-AS1, MANEAL, VEZF1, PGBD4, PACSIN2, ENSG00000181222, ZNF563, EEF1A1P23, ALDH7A1, PLSCR1, TNFRSF10D, HSD17B2, RAVER1, WBP4,
SH3YL1, MNT, SLC5A3, MED7, CLN5, ARL4D, IRS1, DDIT4-AS1, STIM2-AS1, SOX2-OT, SAFB2, SERPINA4, YPEL3-DT, CSNK1G3, FBXO36, SYS1-DBNDD2, GFM1, H2BC7, AC068580.1, VIRMA, COX18, CLDN16, ATP6V1A, TMEM259, ARHGAP29,
RAB10, EVA1A-AS, GEMIN6, TNRC6A, AD000671.3, SLC2A8, PCGF3-AS1, SYT7, MRPS23, ENSG00000257808, ENSG00000261071, AGGF1, DNAI7, CABLES1, TARS1, GPR35, CXADR, C4orf33, UBE2Z, TGOLN2, BMS1P4-AGAP5, COL16A1, PHF14, SEH1L, NUDCD2,
TMEM50B, ENSG00000261029, ENSG00000259641, SEC23B, DSTYK, HDAC5, DMKN, CYP51A1, PSME2, HDAC4-AS1, SRM, ENTPD1-AS1, ARHGAP32, GRIN2C, RETREG2, MPND, CHKA, SLC25A4, NAGA, HMCES, POP1, AC074286.1, BPTF, ENSG00000250299, ZC3H7B,
SERPINA1, STARD10, NUTM1, MIPEP, UBA1, TUFT1, ENSG00000273654, MAT2A, LOC102724220, SLC35B1, ENSG00000152926, LOC124905134, RALA, TRPV2, SDHAF3, VPS13D, CNPY4, AL161937.1, LRIG3-DT, TTC33, ENSG00000262801, NUDT9, TRIM35, FMO5, LOC124900430,
AL627171.1, THOC5, HADHA, EXOSC6, NAB2, NOXO1, DLST, ANKRD40, YAE1-DT, RAB1B, ENSG00000258982, ENSG00000272273, TMA16, RPL26, CCDC85C, ENSG00000225442, ZCCHC4, ENSG00000259843, ZNF195, SYNCRIP, MIB2, ZNF747-DT, AHSG, KRT8, ZNF747,
C3, HERC3, SERPINB9, CPSF3, SAT1-DT, IPO4, RAB37, ENSG00000278144, ZNF383, DLGAP5, SYS1, SMUG1, AL137856.1, RPL37, HPS3, PLXNB1, HS3ST5, GSS, TSLIG1, SCAF8, NUDC, GTF2I, TSC1, RPA2, GTSE1-DT,
AC008440.3, NDUFAB1, MAP3K2, LINC01549, ENSG00000215154, MKS1, MYBL1, ENSG00000256861, RNF185, RNF103, METTL8, AC015802.5, RN7SL736P, ENSG00000270673, PDZD9, FGFR1, LRR1, CAP1, LINC02739, ZBTB45, PAXBP1, PRMT5, PIP4K2B, TCHP, EAPP,
MIR2113HG, BCYRN1, CHD1L, ALG8, MESD, ENSG00000282988, MEIS1, MTMR4, PIAS4, SNHG19, AC026401.1, CHD8, HMGCR, NUF2, EIF2AK1, DPM3, STX1B, TDRD7, TAOK2, TUBGCP6, ILF3-DT, BCOR, PITHD1, JPT2, GNL3,
APLP2, NDUFAF1, MAGOHB, FOXN3, PPIP5K2, SPRED2, EMC1, PRKN, FAM228B, ENSG00000273184, ENSG00000259522, DDX18, MIF, SOCS5, AP000769.2, TUT1, SCYL2, CRLS1, SRP14, H2AC17, PKN2, ENSG00000281311, RDH10, ZFP36, ORAI3,
ENSG00000203546, PSMD1, ENSG00000249216, NEDD9, USP39, TOB2, FAM111A-DT, DPH5, RIDA, TRAPPC12, PBRM1, AC009133.2, PABPN1, GPBP1L1, ENSG00000228274, SLC22A4, PIERCE1, SEC13, AC100778.3, TCEA2, INAVA, SLC35A3, PACSIN3, C19orf25, EDRF1,
AC007637.1, SNORD55, NEK8, RBM14, COQ5, ZNF669, RPP40, ENSG00000229167, SELENOP, PSORS1C1, ANKRD17, TFRC, C1orf50, BZW1, AGFG2, REXO5, RWDD4, LOC105370777, GNAL, SIL1, KBTBD3, PJVK, VASN, RNF103-CHMP3, LINC01844,
EMC4, NLE1, AP5M1, PRRT2, TMCC1, ENSG00000197912, MADD, ETS2, AC069185.1, ENSG00000227014, ILRUN, H4C16, CFB, LRRC8D, ZFYVE1, EXOSC3, RWDD2A, ADAMTS6, MIR22HG, ZNF148, SCRIB, MARS1, CETN3, TGS1, RFC2,
DCUN1D3, GAS2L3, H1-10, COL18A1-AS2, TACC3, ARFGAP1, C11orf52, KATNA1, DSP-AS1, UGT2A3, SNORD15A, ENSG00000234678, LINC02410, POLL, BAG3, PPP1R3C, LINC01293, PLPP3, PXT1, RHOG, H2AC6, CYB5D2, SNX5, MAPDA, SGK1,
ADAMTS7P4, TSGA10, IER5, S100A4, PIGG, LIMA1, DENR, SNRPA, RABEP2, KRTAP3-1, SLC71A1, PDXK, ENSG00000273047, ALG11, DZANK1, Telomerase-vert, RBM33, STARD7, QTGAL, TOM1L2, NMT2, ZNF17, FAT1, SLC25A25, ENSG00000263934,
CDR2-DT, PLIN5, ASF1A, STX18, ALG1, AC090844.2, ZC3HC1, BLOC1S3, MMP15, CYP51A1-AS1, SLC39A3, ENSG00000233825, MIR191, ENSG00000283580, MIR4695, LIN54, ENSG00000267001, PGM2, DALRD3, ENSG00000272931, EIF3G, VPS52, TMEM41A, ARHGAP21, THUMPD1,
MIR4727, ENSG00000273171, TAF4, DENND5A, CCDC7, AP1M1, NUFIP1, APOC3, CLPP, SP5, GAMT, ENSG00000228432, C11orf98, HELQ, INPP5E, FLVCR2, ENSG00000267676, ENSG00000236751, TMEM101, ANKRD54, PUS1, THADA, DDB1, GNL1, RNY3,
WDR11-DT, MAU2, AC008738.6, TXNDC17, VPS50, ENSG00000273217, KDM1A, MAPK6, SMARCC2, LINC02522, FCGRT, MTF2, ENSG00000271119, H4C12, COPS2, SH3TC2-DT, LYRM7, FGD6, HSPA5-DT, ENSG00000224467, GPR155, TMEM33, FAM168A, SUPT4H1, TBC1D8-AS1,
CHN2, FBXO9, PSMC6, SAR1B, SINHCAF, TUBG1, CCPG1, SDC4, SNHG5, TTC21B, ZNF649, STOX1, XPO5, KIFC3, S100PBP, CLUL1, KBTBD4, H2BC14, PIK3CD-AS2, HSPB6, AATBC, HEMK1, SUCLA2, TXNDC12, SETDB1,
SOX5, SH2B1, ZNF580, RPS10, SERPINC1, CARD8-AS1, C5AR1, U47924.2, ZKSCAN8, VTA1, ENSG00000280151, PLAAT5, MIR548AW, PPA2, MDK, DCAF11, RNF111, ERI2, YKT6, ROCK1, SF3A3, PTBP1, UHRF2, NCAPD2, SLC25A28,
PRMT5-DT, CAPRIN1, LINC00680, GOLGA3, NFKBIA, SACK1D, AL137802.2, GUCD1, FMC1-LUC7L2, SCN2A, MRPL57, ZNF780A, CDC25C, TRMT61B, ZNF837, CDK11B, MGA, ZNF432, SPRYD4, KMT5B, ANAPC16, MAEA, TSTD3, PMS2P4, LOC100506235,
TFEB, RPAP1, RFPL2, AC007950.2, TOP3B, GALK2, RIOK2, NCBP1, SNX30, CLDN1, SORBS2, PLK3, ZNF143-AS1, SENP1, PDGFRB, NFKBIZ, VPS26B, POLR1HASP, DENND6A, TMEM256, MTHFR, RTCB, Z82244.2, TM4SF1-AS1, EFNA4-EFNA3,
JMJD6, PSCA, BLOC1S5, ENSG00000263307, H4C8, TENT2, STXBP1, MRPL53, FOXO3, CNOT11, AC005779.2, ZKSCAN2, UAP1L1, ASCC2, LMF1, MED16, KLF16, NDUFS2, EEPD1, RPS23, ASB7, SSC4D, MRPL39, NCOA3, METTL18,
RPS8, ZNF827, SPRY4, MOCS3, LINC00528, GFUS, FAM117A, TM2D1, INTS12, G6PD, SBNO2, IQCH, RPL3L, ZNF76, ZBED8, TOP6BL, GOSR2, OSGEP, TBX2, SEM1, CCDC13-AS1, TMEM120A, FASTKD1, DERA, METTL3,
ENSG00000258457, NEK1, BCAS2, MAFG, CXXC5, VPS72, CNOT8, ELOB, CAND1, ENSG00000226200, LRIG3, GOLPH3L, ARL6, GPR107, BLOC1S5-TXNDC5, PTCD1, NAA50, ATP5PB, TRPC4AP, ANXA2R-AS1, AL139099.4, SNHG7, RNF227, HES1, STAU1,
PRKDC, ENSG00000197670, UGGT1, SNX12, DCBLD2, MGRN1, FBXW2, LSM2, ZNF30, LOC100422188, SORT1, PSMC5, CBX5, CFAP36, VPS45, AL157400.5, GCLC, PSTK, NUDT1, ERCC1, INTS1, S1PR2, ENSG00000260608, ELF3, PROSER3,
PPM1J, UBE3B, TUBA1C, NSFL1C, TMEM242, METAP1D, COPB1, TRIO, PARG, LINC00853, ENSG00000262583, ENSG00000188002, CCDC66, VAMP8, NHEJ1, NR5A1, ZIM2, KDM7A-DT, CCNT2, PFKM, ENSG00000259080, ENSG00000176933, CFAP61, SMG1P5, TOMM40L,
CYGB, IER5L, POLR1H, WDR19, PDXDC1, YY1, ENSG00000227946, PTGES3, EIF4ENIF1, HMGN4, ACTG1, BSCL2, CDKN2AIP, ABCB6, HAUS5, ENPP3, GCLM, AC093512.1, M6PR, MAT1A, CALM1, REL-DT, NSD2, MAIP1, ENSG00000255198,
BAHCC1, WDR59, GPATCH8, TRIM50, LIG4, HMGA2, RANBP2, SNHG29, BRI3, H1-4, TM4SF5, ENSG00000267395, SFPQ, IGHMBP2, ENSG00000274760, CENATAC, CACYBP, ZNF703, METTL16, ENSG00000231188, UQCRC2, GCC2-AS1, HTRA2, MDC1, AEN,
TAF8, COPS4, TRIB1, TONSL, GRIN3B, BABAM2, ACADVL, AC092944.1, AMBP, CAMKK1, ITGB1-DT, CDCP2, FAXDC2, COSMOC, KCTD14, ZNF542P, TRIM65, HSPA1B, TGIF2-RAB5IF, SERPINA11, GOLGA1, ENSG00000225650, GGA1, PIKFYVE, PHF12,
MRPS27, RNVU1-28, SKAP2, TIMP2, ENSG00000273015, LYNX1, DGKD, ZNF92

Factor: L3MBTL4 (L3MBTL histone methyl-lysine binding protein 4)
